Relations of Homo sapiens NSMCE1 in curated interaction databases, through Pathway Commons

NSMCE1 interacts with BRCA1 (IntAct/BioGRID) [PMID 29656893]; EID3 (IntAct/BioGRID) [PMID 18086888, 21364888, 26186194, 28514442, 32389690, 33961781]; ERBB3 (IntAct/BioGRID) [PMID 31980649]; ESR2 (BioGRID) [PMID 29509190]; FAS (BioGRID) [PMID 34917906]; H3C1 (BioGRID) [PMID 36089195]; H3C10 (BioGRID) [PMID 36089195]; H3C11 (BioGRID) [PMID 36089195]; H3C12 (BioGRID) [PMID 36089195]; H3C2 (BioGRID) [PMID 36089195]; H3C3 (BioGRID) [PMID 36089195]; H3C4 (BioGRID) [PMID 36089195]; H3C6 (BioGRID) [PMID 36089195]; H3C7 (BioGRID) [PMID 36089195]; H3C8 (BioGRID) [PMID 36089195]; LRRC41 (BioGRID) [PMID 33961781]; MAGEA1 (IntAct) [PMID 21364888]; MAGEB10 (IntAct/BioGRID) [PMID 28514442, 33961781]; MAGEE1 (BioGRID) [PMID 33961781]; MAGEF1 (IntAct/BioGRID) [PMID 20864041, 29225034, 33961781]; MDC1 (IntAct/BioGRID) [PMID 29656893]; NSMCE2 (IntAct/BioGRID) [PMID 18086888, 26186194, 26344197, 28514442, 32389690, 33961781]; NSMCE3 (IntAct/BioGRID) [PMID 18086888, 20864041, 21364888, 26186194, 26344197, 26910052 and 5 more]; NSMCE4A (IntAct/BioGRID) [PMID 18086888, 26186194, 28514442, 30185588, 33961781]; PMF1 (IntAct/BioGRID) [PMID 26186194, 28514442, 33961781].
NSMCE1 interacts with RECQL4 (BioGRID) [PMID 29229926]; SELENBP1 (BioGRID) [PMID 33961781]; SIMC1 (IntAct/BioGRID) [PMID 26186194, 28514442, 33961781]; SLF2 (IntAct/BioGRID) [PMID 26186194, 28514442, 33961781]; SMC5 (IntAct/BioGRID) [PMID 16055714, 18086888, 26186194, 26344197, 28514442, 32389690 and 2 more]; SMC6 (IntAct/BioGRID) [PMID 14701739, 18086888, 26186194, 26344197, 26496610, 28514442 and 2 more]; STN1 (IntAct/BioGRID) [PMID 26186194, 28514442, 33961781]; TCHH (BioGRID) [PMID 33961781]; TP53BP1 (IntAct/BioGRID) [PMID 29656893]; UBC (BioGRID) [PMID 22992278]; UBE2D2 (BioGRID) [PMID 22992278]; UBE2K (BioGRID) [PMID 22992278]; ZC3H18 (BioGRID) [PMID 29298432]; ZMYND8 (BioGRID) [PMID 31753913]; ZNF597 (IntAct/BioGRID) [PMID 26186194, 28514442, 33961781].
NSMCE1 is in a complex with EID3 (IntAct) [PMID 14681455, 27427983, 32389690]; NSMCE2 (IntAct) [PMID 14681455, 27427983, 32389690]; NSMCE3 (IntAct) [PMID 14681455, 27427983, 32389690]; NSMCE4A (IntAct) [PMID 14681455, 27427983, 32389690]; SLF1 (IntAct) [PMID 14681455, 27427983, 32389690]; SLF2 (IntAct) [PMID 14681455, 27427983, 32389690]; SMC5 (IntAct) [PMID 14681455, 27427983, 32389690]; SMC6 (IntAct) [PMID 14681455, 27427983, 32389690].